Organism: Rattus norvegicus
Source: miEAA, GO Annotations indirect mature

microRNAs (2):
- rno-miR-1-3p
- rno-miR-206-3p

microRNA set: positive regulation of protein polymerization (GO:0032273)
